PMC6092260 F2
Homo sapiens, Enrichr library PFOCR Pathways 2023

Study: PMC6092260
Set type: genes read from a pathway figure of a published paper
Resource: https://pfocr.wikipathways.org/

Genes (21):
BAX, BCL2, CDC42, CRK, CRKL, FOS, FRS2, FRS3, GAB1, GAB2, GRB10, GRB14, GRB2, GRB7, IRS1, IRS2, JUN, MAP2, MYC, RHO, SHB
